Organism: Homo sapiens
Source: miEAA, miRWalk Pathways mature

microRNAs (11):
hsa-miR-148b-3p, hsa-miR-155-5p, hsa-miR-193b-3p, hsa-miR-26b-5p, hsa-miR-320a-3p, hsa-miR-324-5p, hsa-miR-328-3p, hsa-miR-4326, hsa-miR-484, hsa-miR-877-3p, hsa-miR-877-5p

microRNA set: P02752 Mannose metabolism
